# Colorectal Neoplasms

Organism: Homo sapiens
Source: Comparative Toxicogenomics Database

Marker or mechanism genes (292):
- KDR: PMID 20346928, 35917945
- SRC: OMIM 114500
- SELENBP1: PMID 18435490
- ABCA13: PMID 22294766
- PAIP2: PMID 25944804
- NTNG1: PMID 21278247
- ABCG2: PMID 21544799, 22294766
- TK1: PMID 15814641
- ICAM5: PMID 18507500, 21278247
- GSTM3: PMID 17892325
- PRKCB: PMID 7705931
- KLF2 (KLF transcription factor 2): PMID 30510241
- BOLL: PMID 17892325
- FHL3: PMID 30510241
- ABCA6: PMID 22294766
- RNF43: PMID 25344691
- JPH3: PMID 17892325
- POLE (DNA polymerase epsilon, catalytic subunit): PMID 23263490, 26053496
- TRPM7: PMID 17823441
- GRID1: PMID 21278247
- ABCB1: PMID 22294766, 23977225
- POLD3: PMID 22634755, 30510241
- DHFR: PMID 15814641
- EVL: PMID 18507500, 21278247
- FGFR3: OMIM 114500
- EPHA1: PMID 19277044
- ABCC13: PMID 22294766
- CCND1: OMIM 114500
- KDM2A: PMID 25944804
- PTPN12: OMIM 114500
- CTNNB1: PMID 10965019, 12907644, 21291235, 25280562
- PROM1: PMID 18829568
- MTHFR: PMID 15608557, 16512993, 16985020, 17047490, 17087956
- SCG5 (secretogranin V): PMID 18084292
- ERCC5: PMID 34182385
- ABCA12: PMID 22294766
- DOT1L: PMID 31888761
- ABCC5: PMID 22294766
- IL6ST: PMID 19223499
- DCC: PMID 15365072
- MYC: PMID 30510241
- GALNT12: OMIM 608812
- TRIM28: PMID 30510241
- DACT1: PMID 30510241
- TCN2: PMID 17389618
- CCND2: PMID 30510241
- FADS2 (fatty acid desaturase 2): PMID 24836286
- RNF182: PMID 18507500
- CD226: PMID 16015041
- ABCB10 (ATP binding cassette subfamily B member 10): PMID 22294766
- BCL2: PMID 18949393
- IGFBP3: PMID 21278247
- WIF1: PMID 17923031
- RHPN2: PMID 19011631
- MIR1273C: PMID 25701956
- ADH1B: PMID 16332725
- ABCD4: PMID 22294766
- ZNF569: PMID 21278247
- ABCA5 (ATP binding cassette subfamily A member 5): PMID 22294766
- CACUL1: PMID 25944804
- CFTR: PMID 22294766
- MIR26B: PMID 23922874
- SLC22A15 (solute carrier family 22 member 15): PMID 21278247
- MLH3: PMID 17656264
- TLR2: PMID 16879199, 17892325
- SPARC: PMID 18458674
- AKT1: OMIM 114500
- TFRC: PMID 16111806
- IGF2: PMID 12637750
- AKR1B10: PMID 17597105
- SFRP1: PMID 17923031, 18716850
- CEBPA-DT: PMID 25944804
- TP53: PMID 12645814, 15172127, 15814641, 16110022, 16524972
- SMAD9: PMID 30510241
- ZYX: PMID 30697742
- EYA4: PMID 21278247
- ABCB4: PMID 22294766
- MAF: PMID 30510241
- ABCA8: PMID 22294766
- CHEK2: PMID 12690581
- CTBP1: PMID 17028196
- ZFAS1: PMID 35072892
- TMEM238L: PMID 30510241
- SH3TC1: PMID 21278247
- ERCC2: PMID 18267032
- FBN2: PMID 21278247
- FPGS: PMID 15814641
- GPX4: PMID 18850177
- GREM1: PMID 18084292, 30510241
- MIR1271: PMID 29315995
- ODC1: PMID 21930798
- ABCB5: PMID 22294766
- EP300: OMIM 114500
- SFRP2: PMID 17923031, 18716850
- GATA5: PMID 19509152
- MKI67: PMID 12645814
- BRAF: PMID 18718023, 25280562, 25701956, 27222248
- NQO1: PMID 20593958
- NRAS (NRAS proto-oncogene, GTPase): OMIM 114500
- SELENOP: PMID 18483336
- ABCC1 (ATP binding cassette subfamily C member 1 (ABCC1 blood group)): PMID 22294766
- MIR130B: PMID 22510560
- NME1: PMID 15814641
- ABCC3: PMID 22294766
- TDRG1: PMID 35730470
- ABCB6: PMID 22294766
- PPOX: PMID 25944804
- FBLN2: PMID 17892325
- GRIN2A: PMID 17922030
- ABCA4: PMID 22294766
- LY96: PMID 22180778
- SLCO2A1: PMID 30510241
- FOXL2: PMID 17892325
- STRAP: PMID 15720808
- KLHL27: PMID 25944804
- KLF5: PMID 30510241
- MTRR: PMID 16985020, 17389618
- TCERG1L: PMID 21278247
- NME2: PMID 15814641
- CD109: PMID 18507500, 21278247
- ABCC4: PMID 22294766
- LGR5: PMID 25280562
- TXNRD1: PMID 18483336
- SERPINB5: PMID 16331619
- ABCD3: PMID 22294766
- STIP1: PMID 33766539
- GPNMB: PMID 18507500, 21278247
- NR4A2: PMID 16293616
- NRCAM: PMID 18507500, 21278247
- PDGFRL: OMIM 114500
- CASP8: PMID 17450141
- ACHE (acetylcholinesterase (Yt blood group)): PMID 31004929
- GGH (gamma-glutamyl hydrolase): PMID 15814641
- ZNF367: PMID 34351699
- SATB2: PMID 30510241
- TYMS: PMID 15222106, 15386371, 15500737, 16141798, 16943523
- FEN1: PMID 24836286
- ESR2: PMID 15954165
- FLNC: PMID 21278247
- PYCARD: PMID 17986858
- KRAS (KRas proto-oncogene, GTPase): PMID 20565773, 21369707, 25280562
- RET: PMID 18507500, 21278247
- HOXD9: PMID 26075790
- GNB5: PMID 25944804
- TLR4: PMID 16879199, 22180778
- CYP2A6: PMID 17683511
- LRRC3B (leucine rich repeat containing 3B): PMID 18815942
- ARID1A: PMID 27941798
- ALDH2: PMID 16332725
- EIF3H: PMID 18372905
- GSTM1: PMID 20878130
- BIRC5: PMID 16364925
- BAX: OMIM 114500
- YAP1: PMID 30510241, 34351699
- ABCA9: PMID 22294766
- CDKN2A (cyclin dependent kinase inhibitor 2A): PMID 31004929
- SLC19A1: PMID 16963246
- LINC00673: PMID 30510241
- FADS1: PMID 24836286
- CNPPD1: PMID 25944804
- AMZ2P1: PMID 25944804
- MSH2: PMID 18949393
- EGFR (epidermal growth factor receptor): PMID 17575224, 18998757
- NUSAP1: PMID 25944804
- MIR106B: PMID 22510560
- CDH7: PMID 16015041
- ACKR3: PMID 22180778
- SYNE1: PMID 18507500, 21278247
- COL7A1: PMID 18507500
- HAPLN1: PMID 21278247
- ABCC6: PMID 22294766
- GUCY2C (guanylate cyclase 2C): PMID 17155897
- BUB1B: OMIM 114500
- DPYD: PMID 15222106, 15814641, 17047489, 17611699, 19020767
- MLH1: PMID 18497967, 18718023, 18949393
- SOX17: PMID 18413743
- CDH1: PMID 10072428, 19011631
- ABCA10: PMID 22294766
- TNFSF13: PMID 18423122
- TP53TG1: PMID 17892325
- NT5C: PMID 15814641
- GAPDH: PMID 25944804
- CABYR: PMID 17892325
- PRKD1: PMID 21278247
- ATP7B (ATPase copper transporting beta): PMID 19296535
- PTPRJ (protein tyrosine phosphatase receptor type J): OMIM 114500
- MCC (MCC regulator of Wnt signaling pathway): OMIM 114500
- ABCA1: PMID 22294766
- CPAMD8: PMID 21278247
- MMP1: PMID 23548910
- SP1: PMID 35072892
- RAD54B: OMIM 114500
- TGFBR1: PMID 18703712
- SMAD3: PMID 30510241
- CBX5: PMID 25944804
- ZMIZ1: PMID 24836286
- PRKCE: PMID 7705931
- HOXD1: PMID 17892325
- UNG: PMID 15814641
- APC: PMID 12907644, 17116713, 18716850, 19309276, 21291235
- SMAD7: PMID 17934461
- FAT1: PMID 23354438
- CABLES1: PMID 17982127
- EXO1: PMID 17656264
- SFRP4: PMID 17923031
- TGFB1: PMID 24836286
- XAF1: PMID 17570219
- SESN2: PMID 31054940
- LGR6: PMID 18507500, 21278247
- ZNF432: PMID 18507500
- DPAGT1: PMID 25944804
- ABCE1: PMID 22294766
- PLA2G2A: OMIM 114500
- HHIP: PMID 30510241
- CCR5 (C-C motif chemokine receptor 5): PMID 35072892
- CD9: PMID 24836286
- TYMP: PMID 15706408, 17047489
- AXIN2: OMIM 114500
- TP63: PMID 15875781
- BOC: PMID 30510241
- TFPI2: PMID 19435926
- CHD5: PMID 21278247
- BUB1: OMIM 114500
- MTDH: PMID 29315995
- TET2: PMID 30510241
- MIR93: PMID 22510560
- CALCOCO2: PMID 25944804
- SOD2: PMID 10853026, 12907644
- AMACR: PMID 17684125
- NAMPT: PMID 23922874, 32005247
- ZFP36L2: PMID 25944804
- PPM1E: PMID 21278247
- CYP1B1: PMID 20878130
- VTI1A: PMID 21892161
- PGM1: PMID 25944804
- AURKA: PMID 24976383
- NXN: PMID 24836286
- ABCB11: PMID 22294766
- CYP1A2: PMID 21081473
- DONSON: PMID 25944804
- PIK3CA: OMIM 114500
- ABCC8: PMID 22294766
- DLC1: OMIM 114500
- BMP4: PMID 19011631
- RASL11A: PMID 30224643
- ETV1: PMID 30224643
- MMP2 (matrix metallopeptidase 2): PMID 18507500, 21278247
- ABCC2: PMID 22294766
- FLCN: OMIM 114500
- ANP32A: PMID 25944804
- ARNT: PMID 21081473
- ABCG1: PMID 22294766
- SULT2B1: PMID 29766219
- ATOX1: PMID 31961892
- TCF7L2: PMID 21892161, 24836286
- PTGS2: PMID 10485483, 11375891, 12837940, 15753380, 19671906
- PPP1R14A: PMID 17892325
- STARD8: PMID 18507500, 21278247
- NEURL1: PMID 17892325
- SMAD4: PMID 16144935, 20565773, 25944804
- CHD1: PMID 30510241
- CDH5: PMID 18507500
- APC2: PMID 18507500, 18716850, 21278247
- GATA4: PMID 19509152
- BMP2: PMID 30510241
- SFRP5: PMID 17923031
- PTPRD: PMID 18507500, 21278247
- CXCL8: PMID 20065508
- PPARG: PMID 16489531
- ZKSCAN3: PMID 18519692
- ABCD2: PMID 22294766
- LPAR1: PMID 30510241
- TNF: PMID 23431386
- UMPS: PMID 15814641, 19020767
- PAX8: PMID 26075790
- RRM2: PMID 15814641
- SFXN1: PMID 25944804
- PHETA1: PMID 25944804
- POSTN: PMID 15731169
- PON1: PMID 31004929
- ZNF292: PMID 25559195
- PMM2: PMID 25944804
- LAMA1: PMID 21278247
- EFEMP1: PMID 17892325
- CDH22: PMID 25944804
- GNB4: PMID 17892325
- PARP1: PMID 27694308
- MIR346: PMID 34773443
- GUCY1A2: PMID 18507500, 21278247
- POLD1: PMID 23263490
- SLCO1B3: PMID 29491222
- ABCA3: PMID 22294766

Therapeutic target genes (9):
- CSF2 (colony stimulating factor 2): PMID 15289873
- CALR (calreticulin): PMID 17187072
- ING4 (inhibitor of growth family member 4): PMID 27806345
- DCLK1 (doublecortin like kinase 1): PMID 23202126
- RBM38 (RNA binding motif protein 38): PMID 34453780
- IFNA2 (interferon alpha 2): PMID 8026229
- TNFSF10 (TNF superfamily member 10): PMID 17273769
- KDR (kinase insert domain receptor): PMID 20346928, 35917945
- IFNA1 (interferon alpha 1): PMID 15289873

Identifier: MESH:D015179
